Organism: Homo sapiens
Source: Harmonizome dataset GEO Signatures of Differentially Expressed Genes for Diseases
Set type: disease perturbation
Association: gene-disease associations by differential expression of gene following disease perturbation
Measurement: gene expression by microarray

Increased expression (300):
PLIN2, ELK1, GNPDA1, ALAS1, MRPL49, SRSF9, RPP38, GSTO1, MRPL9, TXN, TUSC2, XPO1, FGF5, EFNA5, PRDX1, EIF3D, CYP19A1, DHX9, IRAK1, THAP11, STX3, AKT1, CIAO1, SLC35D2, SLC10A3,
NPRL2, DHRS7, HBP1, HMGXB3, MAPKAPK2, SPR, VIM, TGIF1, SERINC3, PITPNM1, STK24, TIPARP, NPC2, PPIA, IRF3, DFFA, TTLL5, KLF5, ZNF143, PSMB5, ERCC3, N4BP2L1, SULT1A1, TM9SF1, BCAP31,
MACROH2A1, ATP1B3, ANXA5, RETREG3, TRAFD1, CCNG2, NOS2, TRIP6, BCL7B, PPP1R11, KDM1A, KAT8, PRPS2, TFDP2, MSL1, BNIP2, PDGFRA, CAPZB, HDAC5, CYP27B1, CLP1, PCGF1, ANK1, ATP6V1B2, SLC22A4,
CSNK1G2, USP20, TALDO1, SLC25A42, BAG1, ATP6V0B, PSMD4, CDIPT, SLC35D1, CCT3, IL1B, VPS72, CLTA, PRPF31, SPG7, PDHX, POLE3, SMPDL3A, NQO1, OPRL1, USP4, PFKM, PSMD2, RABEPK, TMED1,
ZNF23, FANCG, ADGRA3, SYF2, ATP6V1C1, ZNF266, CACNB3, HMGA2, FOXE1, HMGN1, PPP2R5B, AFG3L2, KCNAB2, NR0B1, CCNF, LYPLA2, SDHC, LPCAT3, DDX46, PABPN1, RAF1, MAPK8IP1, BCL2L1, IFNAR2, PIAS2,
DTNB, STOML2, CA9, KCTD2, TPST2, NONO, SOCS3, ARHGAP22, LRRC37A2, ATP6V1A, AK1, JOSD1, LARP4B, REL, ELK3, EI24, POLR2F, TDRD7, SP3, LIPE, SPHK2, LIMK2, PPOX, ATG9A, LAMC2,
MOAP1, UBE2D3, SSRP1, IST1, YIPF3, RER1, CSNK2A1, G3BP2, TNFRSF8, DNAJB6, RIBC2, STEAP1, HIPK3, CD59, BAIAP3, FLT1, CSNK2A2, LAPTM4B, NPEPPS, PPP3CC, PRKD2, BUB3, CD247, CLN3, MMD,
TSG101, LHCGR, WIPI2, MARF1, PPM1G, VRK2, TFAP2C, CNOT8, ODC1, ENTREP3, DOLK, NTRK3, NCOA4, EXTL3, INPP1, SPTLC1, RPIA, TDP2, PRPSAP2, CNGB1, PRRC1, DNPEP, AHSA1, ARF1, CTNS,
MAP2K1, BTG1, GMPS, BTG3, ZNF324, CLPP, NMB, RCC1, BRMS1, OXA1L, TNFSF11, ZBTB22, ARL4C, HERC4, MCL1, CCT8, VAMP2, ZNHIT3, TUBGCP2, CCDC85B, ESRRA, ATP5F1D, MRPL28, CLPX, GLUD1,
STARD5, PACS2, BACH1, STX4, NAPG, SLC22A5, ACP1, THOP1, NPTN, ARID5A, TAF12, TUFM, PNPLA2, RACK1, MAP3K12, UMPS, SPATA2L, ZNF184, PLK3, COIL, CIB1, ASTN1, DDX3X, CCNC, EIF2B4,
EIF3M, HMGN4, SERPIND1, RPL34, ACY1, PPP1CA, PTP4A1, PCBP2, GPR137B, IQSEC2, CREM, ARIH2, PDCD2, GTF2E2, TSR3, DUSP6, STK25, SLC37A4, ALDOA, MPHOSPH6, GLB1L2, IDH3A, HMG20B, PPP2R5A, RAB9A,
HSF2, SUMO1, ST7, CHD8, ATP8B1, ZRSR2, CYB5R1, DOLPP1, KIFC3, MAP2K2, VDAC3, HYAL2, SLC16A6, PRPF4, TAF7, MED6, COX6A2, GRAP2, YKT6, CD44, NOAZFP, HSP90AA1, BECN1, CFDP1, CRYBB1

Decreased expression (300):
SLC1A4, NFYC, EPB41L2, IL11RA, NFE2L1, IARS1, GABARAP, KLC1, RFTN1, PYGB, KLF7, CARS1, CSK, DHCR7, VPS11, DSTN, DGUOK, OCRL, WARS1, SNTB2, HSP90B1, YWHAH, LOXL1, SLC30A4, RBM3,
TXN2, EPRS1, TP53I11, PDIA4, COPS6, RAD23B, GUCA2A, ACO1, FLNB, E2F1, CACNB1, FDFT1, CTBS, RPN2, S100A10, METTL1, CALCA, TCF20, SMYD5, HAL, SLC7A1, USP34, FYN, MID1, PHGDH,
WDR1, KLF1, PPIB, SREBF2, YARS1, UBE2L3, EGR4, CYB5B, RRAS2, TUBA3D, GUCY1A2, TFDP1, TAF15, GCDH, SRR, SAG, SRRM2, NRCAM, ABCA2, TREH, GPD1L, IDUA, CTSZ, HBE1, SARS1,
GNE, PDE6G, NISCH, TUBB3, GNAI2, DHCR24, B9D1, COL2A1, RBM12, DYNLL1, GPR6, VASH1, CTNNAL1, XBP1, TARS1, GARS1, HCG26, CTNND1, MAP4, FAM20B, B4GALT2, AIMP2, HDGF, RBFOX2, RASSF1,
CEL, APOE, VCAN, AHNAK, MFNG, AGRN, UBE2G2, ITGAV, EZH1, TOMM20, OXCT1, FERMT2, RPS24, CSRP1, ATP1B2, EDA, SKIC8, ECM2, PDLIM1, UBE3A, SELENBP1, ACAT2, B3GALT5, PRDX4, PKP4,
SNTA1, TLN2, ATP5ME, AMOT, TCTA, PAFAH1B1, MARS1, STX2, BAZ1B, RAPGEF3, ALOX5, UBE3B, TTC28, AP3M2, HSPA5, DDX5, EFNA1, SNX1, RAP1GAP, PRDX6, SGCD, ARCN1, CCN5, SLC6A9, CELF1,
ADAM15, ALOX12P2, OLFML2A, H2AC6, FILIP1L, SDC1, ICMT, TMEM131L, MTMR2, AFAP1, SLC5A2, RCVRN, YTHDC2, KDELR2, APP, ADCY7, NR3C1, KCND3, HSPG2, ETFA, ARHGEF2, WNT1, NALF2, SLC26A10P, TPP2,
NMT1, SYK, MXRA8, CDC42EP1, AQP1, CEBPG, CBLN1, GUSBP11, CRABP2, TTLL3, EIF4G2, GOT1, SALL2, GRHPR, ALB, PLAU, CHRNA3, EHD1, GSTA4, KPNB1, CD63, SFPQ, RGR, TMEM109, SOCS7,
PLA2G5, HMGCR, SEPTIN2, SHMT2, SPTBN1, CAPN1, TRAF5, GALNS, HTRA1, IKBKE, TNRC6B, SPTAN1, LY6G6C, CTTN, THY1, DDX39B, TSPAN3, TAX1BP3, TUBB4A, FHL1, PLXND1, PHIP, ITGB1BP1, CASK, SRSF7,
TGFB1I1, PARD6B, ADCYAP1, CAV1, SH3GL3, ACOX1, MYL12A, GRB10, TSPO, FICD, MPPE1, MBTPS1, ZIC2, MSMO1, CYP26A1, SMTN, AOPEP, MMS19, COPA, TSR2, MAGI1, TRPC2, C5, PCNT, SQLE,
PPP1R12B, LDB3, SDC3, CHD3, TUG1, CPQ, PNMT, WNT10B, RPL17, ZDHHC3, CKAP5, HSPB2, ACTN4, HNF4A, DCHS1, RAB11FIP2, DPYSL3, FARS2, NR0B2, AOX1, UBE2D2, ATP6V0E2, KRT75, HEPH, CCDC93,
IFNW1, BAG2, CYP4A11, GGT5, PYCR1, ARHGEF10, WNT8B, DNM1, DIAPH1, PARVA, VARS1, COL16A1, ASGR2, FNDC3A, CAVIN1, NTNG1, STT3A, REN, PDLIM7, NKX2-8, CALCR, PCCB, PDHA1, PTTG1IP, SLC6A11

Gene set: Macular degeneration_Fibroblast_GSE1719
Study: GSE1719
Link: http://www.ncbi.nlm.nih.gov/geo/query/acc.cgi?acc=GSE1719
